Relations of Homo sapiens EML6 in curated interaction databases, through Pathway Commons

EML6 interacts with EGFR (BioGRID) [PMID 28065597]; KIF20A (BioGRID) [PMID 31586073]; TUBB2B (IntAct/BioGRID) [PMID 28514442, 33961781]; TUBB3 (IntAct/BioGRID) [PMID 28514442, 33961781]; TUBB8 (BioGRID) [PMID 33961781]; VIRMA (BioGRID) [PMID 29507755].